increased intergenic transcription
Schizosaccharomyces pombe, PomBase single-locus phenotype annotations

A cellular process phenotype observed in the vegetative growth phase of the life cycle in which transcription occurs to a greater extent than normal in intergenic regions. All genes, or a specific subset of genes, may be affected.

Identifier: FYPO:0002914
Synonyms: increased transcription at intergenic regions during vegetative growth; increased transcription from intergenic regions; increased transcription from intergenic regions during vegetative growth
Parent terms: is a increased transcription during vegetative growth

Genes whose perturbation gives this phenotype (1):
- spt6 (transcription elongation factor Spt6): spt6-1 (partial_amino_acid_deletion, Not assayed or wild type, transcript expression level) PMID:24100010
